hsa-miR-124
Gallus gallus, miRecords validated targets

Validated targets (2):
- ITGB1 (integrin subunit beta 1): PMID 15685193
- LOC424442: PMID 15685193
